# androgen binding (GO:0005497)

Organism: Homo sapiens
Source: miEAA, GO Annotations indirect mature

microRNAs (166):
hsa-miR-8068 hsa-miR-4700-5p hsa-miR-215-5p hsa-miR-4668-3p hsa-miR-140-5p hsa-miR-497-5p hsa-miR-8066 hsa-miR-548o-3p hsa-miR-15b-5p hsa-miR-637 hsa-miR-218-1-3p hsa-miR-634 hsa-miR-34a-5p hsa-let-7b-5p hsa-miR-3924 hsa-miR-361-5p hsa-miR-548s hsa-miR-30c-1-3p hsa-miR-3150b-3p hsa-miR-4280 hsa-miR-33a-3p hsa-miR-2110 hsa-miR-7155-5p hsa-miR-548z hsa-miR-5010-5p
hsa-miR-205-5p hsa-miR-185-5p hsa-miR-4490 hsa-miR-4667-5p hsa-miR-3149 hsa-miR-4307 hsa-miR-488-5p hsa-miR-5586-3p hsa-miR-381-3p hsa-miR-4524b-3p hsa-miR-2115-3p hsa-miR-511-3p hsa-miR-675-3p hsa-miR-6868-3p hsa-miR-6511a-5p hsa-miR-5193 hsa-miR-8089 hsa-miR-15a-5p hsa-miR-330-5p hsa-miR-3612 hsa-miR-3160-5p hsa-miR-30c-2-3p hsa-miR-432-3p hsa-miR-8085 hsa-miR-1323
hsa-miR-424-5p hsa-miR-4768-5p hsa-miR-3929 hsa-miR-4684-5p hsa-miR-6878-5p hsa-miR-5010-3p hsa-miR-548h-3p hsa-miR-4668-5p hsa-miR-19b-2-5p hsa-miR-371b-5p hsa-miR-147a hsa-miR-6832-3p hsa-miR-6809-3p hsa-miR-5584-5p hsa-miR-510-3p hsa-miR-16-2-3p hsa-miR-4691-3p hsa-miR-888-5p hsa-miR-192-5p hsa-miR-4478 hsa-miR-6871-5p hsa-miR-545-3p hsa-miR-195-3p hsa-miR-1226-3p hsa-miR-122b-5p
hsa-miR-6867-5p hsa-miR-4778-3p hsa-miR-31-5p hsa-miR-205-3p hsa-miR-548d-3p hsa-miR-6873-5p hsa-miR-10a-5p hsa-miR-522-3p hsa-miR-6731-5p hsa-miR-6838-5p hsa-miR-7111-5p hsa-miR-6733-5p hsa-miR-3613-3p hsa-miR-19a-5p hsa-miR-326 hsa-miR-223-5p hsa-miR-1277-5p hsa-miR-203a-3p hsa-miR-6739-5p hsa-miR-3679-3p hsa-miR-6792-5p hsa-miR-548bb-3p hsa-miR-151a-5p hsa-miR-616-5p hsa-miR-3975
hsa-miR-6870-5p hsa-miR-660-3p hsa-miR-151b hsa-miR-3926 hsa-miR-4723-5p hsa-miR-16-5p hsa-miR-124-3p hsa-miR-181a-5p hsa-miR-548ac hsa-miR-19b-1-5p hsa-miR-4696 hsa-miR-195-5p hsa-miR-133a-5p hsa-miR-4784 hsa-miR-142-3p hsa-miR-190a-3p hsa-miR-224-3p hsa-miR-204-5p hsa-miR-651-3p hsa-miR-7108-5p hsa-miR-625-5p hsa-miR-320a-3p hsa-miR-4443 hsa-miR-659-3p hsa-miR-92a-2-5p
hsa-miR-4524a-3p hsa-miR-650 hsa-miR-603 hsa-miR-3153 hsa-miR-192-3p hsa-miR-491-5p hsa-miR-4474-3p hsa-miR-1275 hsa-miR-4525 hsa-miR-891b hsa-miR-2467-3p hsa-miR-548c-3p hsa-miR-211-5p hsa-miR-6818-5p hsa-miR-552-3p hsa-miR-218-5p hsa-miR-2052 hsa-miR-6788-5p hsa-miR-4725-3p hsa-miR-8080 hsa-miR-297 hsa-miR-485-5p hsa-miR-589-3p hsa-miR-4665-5p hsa-miR-3148
hsa-miR-5698 hsa-miR-5011-5p hsa-miR-8485 hsa-miR-567 hsa-miR-4644 hsa-miR-6786-3p hsa-miR-6833-3p hsa-miR-373-5p hsa-miR-3117-5p hsa-miR-5190 hsa-miR-4530 hsa-miR-6780b-5p hsa-miR-4693-3p hsa-miR-4271 hsa-miR-520f-5p hsa-miR-1910-3p
